SLC37A3
Homo sapiens, miEAA, NPInter mature

microRNAs (22):
- hsa-miR-106a-3p
- hsa-miR-1236-3p
- hsa-miR-136-3p
- hsa-miR-139-3p
- hsa-miR-142-3p
- hsa-miR-146a-3p
- hsa-miR-199a-5p
- hsa-miR-199b-5p
- hsa-miR-204-3p
- hsa-miR-216a-3p
- hsa-miR-27b-3p
- hsa-miR-3065-3p
- hsa-miR-324-3p
- hsa-miR-330-3p
- hsa-miR-3681-3p
- hsa-miR-4326
- hsa-miR-485-3p
- hsa-miR-520g-3p
- hsa-miR-520h
- hsa-miR-548p
- hsa-miR-6884-5p
- hsa-miR-92a-1-5p
